Phenotype: Brachydactyly (part 2 of 2)
Species: Homo sapiens
Database: Human Phenotype Ontology gene annotations
Description: Digits that appear disproportionately short compared to the hand/foot. The word brachydactyly is used here to describe a series distinct patterns of shortened digits (brachydactyly types A-E). This is the sense used here.
Identifier: HP:0001156
Synonyms: Brachydactyly syndrome; Short fingers or toes
Parent terms: is a Short digit
Child terms with annotated genes: Type D brachydactyly (1); Type B brachydactyly (2); Type E brachydactyly (5); Brachytelomesophalangy (1); Type A brachydactyly (27); Type C brachydactyly (2)

Genes with this phenotype in their diseases, continued:
- MED12: Lujan-Fryns syndrome (ORPHA:776, occasional)
- PIGL: CHIME syndrome (OMIM:280000, 1/2)
- AFF4: cognitive impairment - coarse facies - heart defects - obesity - pulmonary involvement - short stature - skeletal dysplasia syndrome (OMIM:616368, 3/3); Cognitive impairment-coarse facies-heart defects-obesity-pulmonary involvement-short stature-skeletal dysplasia syndrome (ORPHA:444077, frequent)
- SIN3A: 15q24 microdeletion syndrome (ORPHA:94065, frequent); chromosome 15q24 deletion syndrome (OMIM:613406)
- BMP4: microphthalmia with brain and digit anomalies (OMIM:607932)
- HRAS: Woolly hair nevus (ORPHA:79414, occasional)
- CDH11: Elsahy-Waters syndrome (OMIM:211380, very rare)
- MAU2: Cornelia de Lange syndrome 7 (OMIM:621570, 5/17)
- REV3L: Moebius syndrome (ORPHA:570, frequent)
- CEP55: multinucleated neurons-anhydramnios-renal dysplasia-cerebellar hypoplasia-hydranencephaly syndrome (OMIM:236500, 3/3)
- ARID1A: intellectual disability, autosomal dominant 14 (OMIM:614607)
- PTCH1: Gorlin syndrome (ORPHA:377, frequent); basal cell nevus syndrome 1 (OMIM:109400)
- KDM6B: neurodevelopmental disorder with coarse facies and mild distal skeletal abnormalities (OMIM:618505, 3/3)
- PDE3A: Brachydactyly-arterial hypertension syndrome (ORPHA:1276, very frequent)
- GRB10 (growth factor receptor bound protein 10): Silver-Russell syndrome due to maternal uniparental disomy of chromosome 7 (ORPHA:96182, frequent)
- RAI1: Smith-Magenis syndrome (ORPHA:819, very frequent); Smith-Magenis syndrome (OMIM:182290, 22/27)
- IFT57: orofaciodigital syndrome 18 (OMIM:617927)
- LBR: Greenberg dysplasia (OMIM:215140, 2/3); regressive spondylometaphyseal dysplasia (OMIM:618019, 1/1); Greenberg dysplasia (ORPHA:1426, very frequent)
- AHSG: Alopecia-intellectual disability syndrome (ORPHA:2850, frequent)
- CITED2: Tetralogy of Fallot (ORPHA:3303, very frequent)
- ALX1: Frontonasal dysplasia-severe microphthalmia-severe facial clefting syndrome (ORPHA:306542, frequent)
- PTCH2: Gorlin syndrome (ORPHA:377, frequent)
- GNAS: pseudohypoparathyroidism type 1B (OMIM:603233, occasional); Pseudohypoparathyroidism type 1A (ORPHA:79443, frequent); Pseudohypoparathyroidism type 1C (ORPHA:79444, frequent); 5 more
- PAH: Maternal phenylketonuria syndrome (ORPHA:2209, very rare)
- SNRPN: Prader-Willi syndrome due to translocation (ORPHA:177907, occasional)
- B3GLCT: Peters plus syndrome (OMIM:261540); Peters plus syndrome (ORPHA:709, very frequent)
- IFT27: Bardet-Biedl syndrome (ORPHA:110, frequent)
- HNRNPR: neurodevelopmental disorder with dysmorphic facies and skeletal and brain abnormalities (OMIM:620073, 4/4)
- IFT172: Jeune syndrome (ORPHA:474, frequent); Bardet-Biedl syndrome (ORPHA:110, frequent); short-rib thoracic dysplasia 10 with or without polydactyly (OMIM:615630)
- STAMBP: microcephaly-capillary malformation syndrome (OMIM:614261)
- RMRP: anauxetic dysplasia 1 (OMIM:607095)
- ADNP: Helsmoortel-Van der Aa syndrome (ORPHA:404448, very rare)
- EVC: acrofacial dysostosis, Weyers type (OMIM:193530)
- ERF: Chitayat syndrome (OMIM:617180, 5/5)
- SIL1: Marinesco-Sjögren syndrome (ORPHA:559, frequent)
- MIR17HG: Feingold syndrome type 2 (ORPHA:391646, frequent)
- SHOC2: Noonan syndrome-like disorder with loose anagen hair (ORPHA:2701, occasional)
- AIFM1: spondyloepimetaphyseal dysplasia, Bieganski type (OMIM:300232, 4/4)
- COL11A1: Autosomal dominant myopia-midfacial retrusion-sensorineural hearing loss-rhizomelic dysplasia syndrome (ORPHA:440354, frequent); Fibrochondrogenesis (ORPHA:2021, very frequent)
- FZD2: Autosomal dominant Robinow syndrome (ORPHA:3107, very frequent)
- LUZP1: 1p36 deletion syndrome (ORPHA:1606, very frequent)
- KAT6A: KAT6-related intellectual disability-craniofacial anomalies-cardiac defects syndrome (ORPHA:457193, occasional); autosomal dominant intellectual disability-craniofacial anomalies-cardiac defects syndrome (OMIM:616268, 1/4)
- RLIM: intellectual disability, X-linked 61 (OMIM:300978)
- FTO: lethal polymalformative syndrome, Boissel type (OMIM:612938, 6/6)
- TBX22: Abruzzo-Erickson syndrome (ORPHA:921, occasional)
- SMC3: Cornelia de Lange syndrome 3 (OMIM:610759)
- KCNJ2: Andersen-Tawil syndrome (OMIM:170390)
- PORCN: focal dermal hypoplasia (OMIM:305600)
- MSX2: craniosynostosis 2 (OMIM:604757, 1/8)
- BBS7: Bardet-Biedl syndrome (ORPHA:110, frequent)
- FGFR2: Saethre-Chotzen syndrome (OMIM:101400); Saethre-Chotzen syndrome (ORPHA:794, frequent); FGFR2-related bent bone dysplasia (ORPHA:313855, very frequent); 1 more
- COMP: pseudoachondroplasia (OMIM:177170, 6/6); Pseudoachondroplasia (ORPHA:750, frequent); Multiple epiphyseal dysplasia type 1 (ORPHA:93308)
- KCNAB2: 1p36 deletion syndrome (ORPHA:1606, very frequent)
- NKX2-5: Tetralogy of Fallot (ORPHA:3303, very frequent)
- MRPS16: combined oxidative phosphorylation defect type 2 (OMIM:610498, 1/1)
- EFNB1: Craniofrontonasal dysplasia (ORPHA:1520, frequent); craniofrontonasal syndrome (OMIM:304110, 1/5)
- TBC1D32: Alsahan-Harris syndrome (OMIM:621307, 1/1)
- SPECC1L: SPECC1L-related hypertelorism syndrome (ORPHA:1519, frequent)
- NLRP3: CINCA syndrome (ORPHA:1451, very frequent)
- EBF3: Distal deletion 10q syndrome (ORPHA:96148, occasional)
- TTC21B: Jeune syndrome (ORPHA:474, frequent); asphyxiating thoracic dystrophy 4 (OMIM:613819, 2/2)
- SHOX (SHOX homeobox): Léri-Weill dyschondrosteosis (ORPHA:240, very frequent)
- RAD21 (RAD21 cohesin complex component): Trichorhinophalangeal syndrome type 2 (ORPHA:502, occasional); Cornelia de Lange syndrome 4 (OMIM:614701, 1/2)
- ATP6V1B2: autosomal dominant deafness - onychodystrophy syndrome (OMIM:124480)
- KDM5C: intellectual developmental disorder, X-linked, syndromic, Claes-Jensen type (OMIM:300534)
- WDR11: intellectual developmental disorder, autosomal recessive 78 (OMIM:620237, 1/6)
- PGM3: PGM3-CDG (ORPHA:443811, very rare)
- SLC35C1: leukocyte adhesion deficiency type II (OMIM:266265, 2/2)
- NBAS: short stature-optic atrophy-Pelger-Huët anomaly syndrome (OMIM:614800, 34/34)
- PCNT (pericentrin): microcephalic osteodysplastic primordial dwarfism type II (OMIM:210720); Microcephalic osteodysplastic primordial dwarfism type II (ORPHA:2637, very frequent)
- ITGB6: Alopecia-intellectual disability syndrome (ORPHA:2850, frequent)
- ALG8: ALG8-CDG (ORPHA:79325, occasional)
- MAP2K1: Noonan syndrome 1 (OMIM:163950)
- TRA2B: Ramond-Elliott neurodevelopmental syndrome (OMIM:621421, 2/4)
- HDAC4: 2q37 microdeletion syndrome (ORPHA:1001, frequent)
- PCYT1A: Spondylometaphyseal dysplasia-cone-rod dystrophy syndrome (ORPHA:85167, very frequent); spondylometaphyseal dysplasia-cone-rod dystrophy syndrome (OMIM:608940)
- TCTN3: orofaciodigital syndrome IV (OMIM:258860); Orofaciodigital syndrome type 6 (ORPHA:2754, frequent)
- DYNC2I2: Jeune syndrome (ORPHA:474, frequent); short-rib thoracic dysplasia 11 with or without polydactyly (OMIM:615633)
- CHST3: spondyloepiphyseal dysplasia with congenital joint dislocations (OMIM:143095); CHST3-related skeletal dysplasia (ORPHA:263463, very frequent)
- JAG1: Tetralogy of Fallot (ORPHA:3303, very frequent)
- RAF1: Noonan syndrome (ORPHA:648, occasional)
- ARHGAP31: Adams-Oliver syndrome 1 (OMIM:100300); Adams-Oliver syndrome (ORPHA:974, frequent)
- ADAMTS10 (ADAM metallopeptidase with thrombospondin type 1 motif 10): Weill-Marchesani syndrome 1 (OMIM:277600, 6/6); Weill-Marchesani syndrome (ORPHA:3449, very frequent)
- ZIC1: Non-syndromic bicoronal craniosynostosis (ORPHA:35099, occasional)
- NEK1 (NIMA related kinase 1): short-rib thoracic dysplasia 6 with or without polydactyly (OMIM:263520); orofaciodigital syndrome II (OMIM:252100, frequent)
- ANTXR2: Infantile systemic hyalinosis (ORPHA:2176, very frequent)
- DDX3X: Toriello-Carey syndrome (ORPHA:3338, occasional)
- TBX1: Tetralogy of Fallot (ORPHA:3303, very frequent)
- GABRD: 1p36 deletion syndrome (ORPHA:1606, very frequent)
- RUNX2: cleidocranial dysplasia 1 (OMIM:119600); Cleidocranial dysplasia (ORPHA:1452, frequent)
- CANT1: Desbuquois dysplasia 1 (OMIM:251450)
- SCLT1: Bardet-Biedl syndrome (ORPHA:110, frequent)
- ADAMTS17: Weill-Marchesani syndrome (ORPHA:3449, very frequent)
- RNU5B-1: neurodevelopmental disorder with seizures and joint laxity (OMIM:621302, 1/4)
- IARS2 (isoleucyl-tRNA synthetase 2, mitochondrial): cataract-growth hormone deficiency-sensory neuropathy-sensorineural hearing loss-skeletal dysplasia syndrome (OMIM:616007)
- PIK3R1: SHORT syndrome (ORPHA:3163, occasional)
- WNT7A: Santos syndrome (OMIM:613005)
- TCF12: Non-syndromic bicoronal craniosynostosis (ORPHA:35099, occasional); TCF12-related craniosynostosis (OMIM:615314, 4/72)
- NPHP1: Bardet-Biedl syndrome (ORPHA:110, frequent)
- SKI: 1p36 deletion syndrome (ORPHA:1606, very frequent)
- MBTPS1: spondyloepiphyseal dysplasia, kondo-fu type (OMIM:618392, 1/1)
- MIR140: spondyloepiphyseal dysplasia, nishimura type (OMIM:618618, 3/3)
- NOTCH1: Adams-Oliver syndrome 5 (OMIM:616028, 2/6); Adams-Oliver syndrome (ORPHA:974, frequent)
- CWC27: metaphyseal chondrodysplasia-retinitis pigmentosa syndrome (OMIM:250410, 9/10); Brachydactyly-short stature-retinitis pigmentosa syndrome (ORPHA:166035, very frequent)
- C12orf57: temtamy syndrome (OMIM:218340)
- TOPORS: Orofaciodigital syndrome type 6 (ORPHA:2754, frequent)
- BPNT2 (3'(2'), 5'-bisphosphate nucleotidase 2): chondrodysplasia with joint dislocations, gPAPP type (OMIM:614078, 2/4)
- FLNB: spondylocarpotarsal synostosis syndrome (OMIM:272460); Larsen syndrome (ORPHA:503, very frequent); Atelosteogenesis type I (ORPHA:1190, frequent); 1 more
- HOXD13: brachydactyly-syndactyly syndrome (OMIM:610713); brachydactyly type E1 (OMIM:113300); syndactyly type 5 (OMIM:186300)
- FLT4: Tetralogy of Fallot (ORPHA:3303, very frequent)
- GDF1: Tetralogy of Fallot (ORPHA:3303, very frequent)
- GATA4: Tetralogy of Fallot (ORPHA:3303, very frequent)
- RERE: 1p36 deletion syndrome (ORPHA:1606, very frequent)
- PRKCZ: 1p36 deletion syndrome (ORPHA:1606, very frequent)
- LMNA (lamin A/C): Heart-hand syndrome, Slovenian type (ORPHA:168796, occasional); heart-hand syndrome, Slovenian type (OMIM:610140, 6/14)
- TNNT3 (troponin T3, fast skeletal type): arthrogryposis, distal, type 2B2 (OMIM:618435)
- IFT140: Jeune syndrome (ORPHA:474, frequent); Cranioectodermal dysplasia 5 (OMIM:621180, 5/5)
- CUL4B: intellectual developmental disorder, X-linked, syndromic, Cabezas type (OMIM:300354, occasional)
- RAP1B: thrombocytopenia 11 with multiple congenital anomalies and dysmorphic facies (OMIM:620654, 2/3)
- RMP64: anauxetic dysplasia 3 (OMIM:618853, 4/4)
- BGN: Meester-Loeys syndrome (OMIM:300989, 3/7); X-linked spondyloepimetaphyseal dysplasia (OMIM:300106, 9/9)
- WNT4 (Wnt family member 4): Müllerian aplasia and hyperandrogenism (ORPHA:247768, occasional)
- DCPS: Al-Raqad syndrome (OMIM:616459, 3/3)
- HUWE1: intellectual developmental disorder, X-linked, syndromic, Turner type (OMIM:309590, 12/21)
- MYMX: Carey-Fineman-Ziter syndrome (ORPHA:1358, very frequent)
- RAB23: Carpenter syndrome (ORPHA:65759, obligate); RAB23-related Carpenter syndrome (OMIM:201000)
- RASA2: Noonan syndrome (ORPHA:648, occasional)
- GJA8: chromosome 1q21.1 deletion syndrome (OMIM:612474, 1/21)
- TRPV4: metatropic dysplasia (OMIM:156530, 15/21); Familial digital arthropathy-brachydactyly (ORPHA:85169, very frequent); Spondylometaphyseal dysplasia, Kozlowski type (ORPHA:93314, frequent)
- KLF13: chromosome 15q13.3 microdeletion syndrome (OMIM:612001, 3/19)
- ALX3: frontorhiny (OMIM:136760); Frontorhiny (ORPHA:391474, frequent)
- MAF: Ayme-Gripp syndrome (OMIM:601088, 12/15)
- IFT80: Jeune syndrome (ORPHA:474, frequent); asphyxiating thoracic dystrophy 2 (OMIM:611263)
- FBXW11: neurodevelopmental, jaw, eye, and digital syndrome (OMIM:618914, 2/7)
- SNX14: Intellectual disability-coarse face-macrocephaly-cerebellar hypotrophy syndrome (ORPHA:397709, occasional); autosomal recessive spinocerebellar ataxia 20 (OMIM:616354, 6/7)
- CRIPT (CXXC repeat containing interactor of PDZ3 domain): Rothmund-Thomson syndrome type 3 (OMIM:615789, 2/2)
- FGFR3: hypochondroplasia (OMIM:146000); Thanatophoric dysplasia type 1 (ORPHA:1860, very frequent); Saethre-Chotzen syndrome (ORPHA:794, frequent); 8 more
- SH3PXD2B: Frank-Ter Haar syndrome (ORPHA:137834, very frequent)
- BBS5: Bardet-Biedl syndrome (ORPHA:110, frequent); Bardet-Biedl syndrome 5 (OMIM:615983, 12/12)
- DYNC2H1: Jeune syndrome (ORPHA:474, frequent); asphyxiating thoracic dystrophy 3 (OMIM:613091)
- IFT122: Cranioectodermal dysplasia (ORPHA:1515, very frequent); cranioectodermal dysplasia 1 (OMIM:218330, 11/11)
- PIGN: Multiple congenital anomalies-hypotonia-seizures syndrome (ORPHA:280633, frequent)
- KMT2D: Kabuki syndrome 1 (OMIM:147920, 4/4); Kabuki syndrome (ORPHA:2322, occasional)
- NPR2: Acromesomelic dysplasia, Maroteaux type (ORPHA:40, frequent)
- LTBP3: Acromicric dysplasia (ORPHA:969, very frequent); geleophysic dysplasia 3 (OMIM:617809, 3/3); Geleophysic dysplasia (ORPHA:2623, frequent)
- TTC8: Bardet-Biedl syndrome (ORPHA:110, frequent)
- GDF6: multiple synostoses syndrome 4 (OMIM:617898, very rare); Multiple synostoses syndrome (ORPHA:3237, very frequent)
- TWIST2: Barber-Say syndrome (OMIM:209885, 1/12)
- CAMK2G: intellectual developmental disorder 59 (OMIM:618522)
- POC1A: short stature-onychodysplasia-facial dysmorphism-hypotrichosis syndrome (OMIM:614813)
- TRIP11 (thyroid hormone receptor interactor 11): Odontochondrodysplasia 1 (OMIM:184260, 10/10)
- CTSK: pycnodysostosis (OMIM:265800); Pycnodysostosis (ORPHA:763, very frequent)
- CEP290 (centrosomal protein 290): Bardet-Biedl syndrome (ORPHA:110, frequent)
- AHDC1: AHDC1-related intellectual disability - obstructive sleep apnea - mild dysmorphism syndrome (OMIM:615829, 2/2)
- CILK1: Cranioectodermal dysplasia 6 (OMIM:621337, 5/5); endocrine-cerebro-osteodysplasia syndrome (OMIM:612651, 6/6)
- MYSM1: Congenital progressive bone marrow failure-B-cell immunodeficiency-skeletal dysplasia syndrome (ORPHA:508542, occasional)
- MEGF8: Carpenter syndrome (ORPHA:65759, obligate); MEGF8-related Carpenter syndrome (OMIM:614976)
- BHLHA9: Tibial aplasia-ectrodactyly syndrome (ORPHA:3329, occasional)
- DYM: Dyggve-Melchior-Clausen disease (OMIM:223800, 15/15)
- SIK3: spondyloepimetaphyseal dysplasia, Krakow type (OMIM:618162, 2/2)
- BBS2: Bardet-Biedl syndrome (ORPHA:110, frequent)
- OFD1: Joubert syndrome 10 (OMIM:300804, 1/1); orofaciodigital syndrome I (OMIM:311200); Orofaciodigital syndrome type 1 (ORPHA:2750, occasional); 1 more
- CHN1: Duane retraction syndrome (ORPHA:233, occasional)
- ARL6: Bardet-Biedl syndrome 1 (OMIM:209900); Bardet-Biedl syndrome (ORPHA:110, frequent); Bardet-Biedl syndrome 3 (OMIM:600151)
- CHST11: osteochondrodysplasia, brachydactyly, and overlapping malformed digits (OMIM:618167, 10/10)
- POP1: anauxetic dysplasia 2 (OMIM:617396)
- SEMA3E: CHARGE syndrome (ORPHA:138, occasional)
- KCNK4: facial dysmorphism, hypertrichosis, epilepsy, intellectual/developmental delay, and gingival overgrowth syndrome (OMIM:618381, 1/3)
- ADAMTSL2: Geleophysic dysplasia (ORPHA:2623, frequent)
- ZRSR2: orofaciodigital syndrome 21 (OMIM:301132, 1/6)
- PPM1D: intellectual developmental disorder with gastrointestinal difficulties and high pain threshold (OMIM:617450)
- PRKAR1A: Acrodysostosis 1 with or without hormone resistance (OMIM:101800, 8/8); Acrodysostosis (ORPHA:950, very frequent)
- EXTL3: Skeletal dysplasia-T-cell immunodeficiency-developmental delay syndrome (ORPHA:508533, frequent); immunoskeletal dysplasia with neurodevelopmental abnormalities (OMIM:617425, 9/13)
- GHR: Laron syndrome (ORPHA:633, frequent)
- BMPR1B: Acromesomelic dysplasia, Grebe type (ORPHA:2098, very frequent); acromesomelic dysplasia 3 (OMIM:609441, 1/1); Fibular aplasia-complex brachydactyly syndrome (ORPHA:2639, very frequent)
- PIGS: glycosylphosphatidylinositol biosynthesis defect 18 (OMIM:618143, 3/4)
- KDM1A: Palatal anomalies-widely spaced teeth-facial dysmorphism-developmental delay syndrome (ORPHA:477993, frequent)
- TONSL: spondyloepimetaphyseal dysplasia, sponastrime type (OMIM:271510, 3/9); SPONASTRIME dysplasia (ORPHA:93357, frequent)
- SMAD4: Myhre syndrome (OMIM:139210, 1/1); Myhre syndrome (ORPHA:2588, very frequent)
- EVC2: acrofacial dysostosis, Weyers type (OMIM:193530)
- NOG: Proximal symphalangism (ORPHA:3250, frequent); tarsal-carpal coalition syndrome (OMIM:186570); Multiple synostoses syndrome (ORPHA:3237, very frequent); 1 more
- CSPP1: Joubert syndrome with Jeune asphyxiating thoracic dystrophy (ORPHA:397715, occasional)
- EHMT1: Kleefstra syndrome 1 (OMIM:610253)
- BRAF: Noonan syndrome (ORPHA:648, occasional); Noonan syndrome 1 (OMIM:163950)
- RRAS: Noonan syndrome (ORPHA:648, occasional)
- MACROH2A1: Brachydactyly-elbow wrist dysplasia syndrome (ORPHA:1275, very frequent)

Genes in whose patients this phenotype was looked for and not seen (1):
- ADAMTS17 : Weill-Marchesani 4 syndrome, recessive (OMIM:613195, 0/7)

Further genes annotated to more specific terms (14):
- BMP2 (bone morphogenetic protein 2)
- GeneID:105259599
- GNB2 (G protein subunit beta 2)
- HOXA13 (homeobox A13)
- IGF2 (insulin like growth factor 2)
- MYCN (MYCN proto-oncogene, bHLH transcription factor)
- NIN (ninein)
- PTH1R (parathyroid hormone 1 receptor)
- PUF60 (poly(U) binding splicing factor 60)
- PUM1 (pumilio RNA binding family member 1)
- RBBP8 (RB binding protein 8, endonuclease)
- SCNM1 (sodium channel modifier 1)
- TBX5 (T-box transcription factor 5)
- TFAP2B (transcription factor AP-2 beta)
